microRNA set: NONHSAG043482
Species: Homo sapiens
Database: miEAA, NPInter precursor

microRNAs (2):
hsa-mir-30c-1, hsa-mir-448
